# cell wall morphology: normal

Organism: Candida albicans SC5314
Source: Candida Genome Database phenotype annotations

The size, shape, or appearance of the cell wall.

Genes whose perturbation gives this phenotype (5):
- CHS2 (chitin synthase I): null, homozygous diploid, classical genetics, chitin content is normal PMID:8636047
- CHS3 (chitin synthase): null, heterozygous diploid, classical genetics, chitin content is normal PMID:8636047
- TCB1: null, homozygous diploid, classical genetics PMID:36445092
- TCB3: null, homozygous diploid, classical genetics PMID:36445092
- XOG1 (glucan 1,3-beta-glucosidase): null, homozygous diploid, classical genetics PMID:38938582
